Disease: PSPH deficiency
Species: Xenopus laevis
Database: Alliance of Genome Resources disease annotations
Description: A serine deficiency that has material basis in deficiency of phosphoserine phosphatase impeding the synthesis of L-serine.
Identifier: DOID:0050724
Synonyms: DEFICIENCY OF PHOSPHOSERINE PHOSPHATASE; phosphoserine phosphatase deficiency; PSPHD; PSPH-RELATED CONDITION
Parent terms: is a serine deficiency; is a Growth Disorders; is a Psychomotor Disorders
Evidence codes: IEA electronic annotation

Associated genes (2):
- psph.S (phosphoserine phosphatase S homeolog): implicated via orthology, IEA based on PSPH (Hsa)
- psph.L (phosphoserine phosphatase L homeolog): implicated via orthology, IEA based on PSPH (Hsa)
